extrinsic component of presynaptic endocytic zone membrane (GO:0098894)
Homo sapiens, miEAA, GO Annotations indirect mature

microRNAs (22):
hsa-miR-1-3p, hsa-miR-1184, hsa-miR-1205, hsa-miR-124-3p, hsa-miR-155-5p, hsa-miR-17-3p, hsa-miR-205-5p, hsa-miR-26b-5p, hsa-miR-30a-5p, hsa-miR-30b-5p, hsa-miR-30c-5p, hsa-miR-30d-5p, hsa-miR-30e-5p, hsa-miR-3121-3p, hsa-miR-3158-5p, hsa-miR-3163, hsa-miR-335-5p, hsa-miR-4760-3p, hsa-miR-5007-3p, hsa-miR-510-3p, hsa-miR-889-3p, hsa-miR-98-5p
